Organism: Homo sapiens
Source: ChEA3 tissue library, retina
Content: genes co-expressed with the factor in samples of this tissue

Co-expressed genes (300):
RP11-570J4.1, IGHV3-66, NF1P8, HAO2, PRSS3P3, ABCC11, GPATCH11P1, IGHV1OR21-1, BTK, RP11-216M21.9, CTB-134H23.2, SLC30A8, RPS20P24, ZNF613, ALG3P1, TUBBP9, RP11-85G20.2, PAAF1, MTND4P11, IGHV3OR16-15, FCAMR, CEACAM18, RP11-326I11.1, RP11-536P16.3, RBMY1A3P,
GSTA10P, LL22NC03-84E4.8, TRAV3, ZNF861P, RP11-79J24.1, KRTAP13-4, RP11-10F11.2, KIR3DL3, GZMH, RP1-209B9.2, SLFN14, PRAMEF27, TLK1P1, BNIP3P7, OR2H4P, AL360294.1, MYO1A, CYP8B1, TSPY8, GAPDHP52, RP11-1081L13.5, COL11A2P1, ZNF155, OR7E104P, RCAN1,
RP4-809F18.1, DCAF4L2, KRT90P, RP5-1033H2.1, CD3D, MTCYBP19, AC004022.8, RP11-736K12.1, GSTA3, RP11-474O21.2, CYP2G2P, ATP8B5P, GEMIN8P2, AC090960.1, ATP6V0E1P4, LRRK1, TEX11, MAS1L, OR9H1, SLC12A1, CAPN11, TGM7, RP11-812E19.14, CDC27P2, PLA2G4E,
OR5H6, LGALS17A, RP11-665E10.5, RP11-321E2.2, OR5D13, CTD-2299I21.1, RP1-130G2.1, RP4-775C13.2, VN1R21P, PEX11A, NAP1L6P, SLC26A9, RP11-313I2.10, ART2BP, RPL26P34, AC092601.1, HAO1, FCGR1BP, CD300LG, CTD-2114J12.1, MTND6P25, CLEC4M, RP11-344H11.5, SSX5, DEFA9P,
IGHV3-41, RP11-925D8.3, TREML1, RP11-294C11.10, SERPINA12, OR4K15, KRTAP15-1, USP17L6P, OR9G9, CFAP57, AC007967.3, OR7E39P, RP11-270B14.1, MMP8, GOLGA2P6, MTND5P18, RPS27P18, RP4-736I12.1, MTND6P11, MROH5, RP11-1277H1.3, RP11-557C9.1, RP11-144M17.1, LYZL2, OR2U2P,
OFD1P10Y, PLA2G12A, RP11-58K22.2, AF254982.2, RP11-536C10.2, GUCY1B2, RP3-369A17.2, HNRNPA3P12, MTND5P41, MTND5P23, HSD3B2, CYP17A1, FBXW10, RBMY1E, CD1C, CLNK, ZSWIM5P3, MOGAT2, MTND5P1, RP11-375A20.1, RPL23AP38, CTC-454I21.3, OR7E136P, AC103563.2, RP11-38O23.4,
MTCO3P41, AC013404.1, TAAR5, RP11-402P6.3, RP11-402P6.4, RP11-575G13.3, OR6C69P, OR6K5P, MTATP6P2, VN1R20P, HSD3BP3, BRDT, MTCO3P9, RPL37P3, RP11-263C16.2, DCSTAMP, BTLA, RP11-609L3.2, ZSCAN5C, KYNUP1, MROH3P, AC009414.1, FCGR3B, IGLCOR22-2, KIR3DL1,
TPTE, FAM197Y3, RP3-384D21.2, RASGRP4, RP11-193H5.8, WDFY4, OR2T1, XXBAC-BPG299F13.16, RPL21P112, LCA5L, MTCO3P11, PGA3, AQP7, TUBB4BP4, CCL3L3, MTCO1P6, OR8S1, MTCYBP24, RIPPLY3, RP11-686D22.10, SPATA31B1P, CR2, NBPF5P, RP11-728D14.6, RFPL2,
CCDC32, GARIN2, RP11-427E4.1, MTND4LP31, OR1D2, RP11-20E23.1, RP11-846F4.14, MTND2P17, ZSCAN5A, IGFN1, POU5F1P2, CXorf65, CCL26, METTL8P1, RP11-417J1.3, RP11-529A4.16, MTND2P11, RPL7L1P13, IGKV3OR2-268, CFAP53P1, MLXIPL, VCF2, ADGRD2, RP11-583F24.7, OR4Q2,
IL10RA, MTCO1P14, RPL23AP73, FHIT, CEP63, SDR42E1, PRNT, OR10R1P, RP11-355I22.8, C18orf63, HNRNPH1P1, RP11-694O4.1, MTATP6P3, KCTD9P3, ZDHHC14, OCM, HLA-DRB9, RP11-323K10.1, TARDBPP2, AC011998.4, MTND4P18, JCHAINP1, GATA4, RP13-526J3.1, WFDC6,
AADACL3, PXT1, TRIM54, CDY7P, RP11-706O15.8, RPL12P45, OR7G3, OR5E1P, C22orf39, BSND, POLR3GP1, LILRA1, RP11-52B19.10, AC114783.1, PRB1, SENP8, MTCO1P45, RP11-68E19.1, FAM166AP1, SDR9C7, RP11-118E9.1, OR8G2P, HPSE2, HNRNPA3P16, KLKP1,
KPLCE, RPS10P21, FRMD1, OR10AD1, MTND4P29, RP11-247I13.6, AC114814.2, LILRB3, MTND4P9, RP11-481L19.3, CD99P1, RP4-659I19.1, RP11-421N10.1, RP1-43O17.2, CSF2RA, LL22NC03-84E4.13, CUBNP3, OR8B4, RP11-609L23.2, RP11-324J13.3, TMEM192, C1orf87, CD300E, ZNF840P, CHIT1

Transcription factor: DPRX (divergent-paired related homeobox)
